Organism: Rattus norvegicus
Source: miEAA, GO Annotations indirect mature

microRNAs (5):
rno-miR-30c-5p, rno-miR-34a-5p, rno-miR-181a-5p, rno-miR-30b-5p, rno-miR-30a-5p

microRNA set: bone marrow development (GO:0048539)
